Organism: Rattus norvegicus
Source: Alliance of Genome Resources disease annotations
Evidence codes: IEA electronic annotation

Associated genes (1):
- Lrmda (leucine rich melanocyte differentiation associated): implicated via orthology, IEA based on LRMDA (Hsa)

Disease: oculocutaneous albinism type VII
An oculocutaneous albinism that has material basis in an autosomal recessive mutation of C10orf11 on chromosome 10q22.2-q22.3.
Identifier: DOID:0070100
Synonyms: OCA7; oculocutaneous albinism type 7
Parent terms: is a Nonsyndromic Oculocutaneous Albinism
